Gene list: R7 cell development (GO:0045467)
Species: Drosophila melanogaster
Database: FlyEnrichr library GO Biological Process 2018
Set type: genes annotated to a Gene Ontology biological process

Genes (21):
- CadN2 (Cadherin-N2)
- S (Star)
- aop (anterior open)
- Lar (Leukocyte-antigen-related-like)
- tutl (turtle)
- pnt (pointed)
- Liprin-alpha (Liprin-alpha)
- Ten-m (Tenascin major)
- sev (sevenless)
- RhoGAP100F (Rho GTPase activating protein at 100F)
- lz (lozenge)
- CadN (Cadherin-N)
- bdl (borderless)
- rau (rau)
- lola (longitudinals lacking)
- hook (hook)
- ttk (tramtrack)
- seq (sequoia)
- Rich (RIC1 homolog)
- Rab6 (Rab6)
- boss (bride of sevenless)
